Organism: Drosophila melanogaster
Source: FlyEnrichr library GO Biological Process GeneRIF Predicted zscore
Set type: genes predicted for the term from their co-expression with genes already linked to it

Genes (69):
AGO2, Akt, Apc, Arf1, aux, babo, blanks, brn, Cdc42, CG3251, cindr, cpa, cpb, CtsL1, Cul4, Dark, dos, drk, emb, ena, Ge-1, GM130, Hem, hep, Hipk,
Jra, l(2)gd1, loco, MAPk-Ak2, Mo25, Moe, mop, mst, Nsun2, Opa1, Pak3, Pat1, Patj, pds5, Pi3K92E, Pngl, PPO3, Rab11, Rab35, Rac1, raw, RhoGAP18B, Rip11, Sara, sax,
scaf, scf, scra, Sec6, SMC1, spi, sqh, Stam, step, Strica, sw, Swip-1, Tbce, Uvrag, Vang, vimar, Vps16A, Vps35, yata

Set: early endosome to Golgi transport (GO:0034498)
